# Generalized chronic periodontitis

Organism: Homo sapiens
Source: DisGeNET, all sources
Class: Disease or Syndrome

Score below 0.1, mostly text-mined (25):
IL10, TNF, AGER, CD14, OPN1MW, GOLGB1, IFNG, IL1RN, IL4, IL6, MMP8, MMP9, MMP13, PI3, MOK, RASA1, TLR4, VDR, RGS6, KLHDC2, FBLIM1, GOPC, BRINP3, OPN1MW2, OPN1MW3

UMLS: C1719498
